Disease: juvenile myoclonic epilepsy
Species: Xenopus tropicalis
Database: Alliance of Genome Resources disease annotations
Description: A adolescence-adult electroclinical syndrome that is characterized by brief, involuntary twitching of a muscle or a group of muscles (myoclonus) early in the morning with onset between 12 and 18 years.
Identifier: DOID:4890
Synonyms: Adolescent Myoclonic Epilepsies; Adolescent Myoclonic Epilepsy; EJM; impulsive petit mal; Impulsive Petit Mal Epilepsy; Janz Impulsive Petit Mal
Parent terms: is a adolescence-adult electroclinical syndrome; is a Myoclonic Epilepsies
Child terms with annotated genes: juvenile myoclonic epilepsy 10 (1)
Evidence codes: IEA electronic annotation

Associated genes (4):
- prkd1 (protein kinase D1): implicated via orthology, IEA based on Prkd1 (Mmu)
- brd2 (bromodomain containing 2): implicated via orthology, IEA based on BRD2 (Hsa)
- efhc1 (EF-hand domain (C-terminal) containing 1): implicated via orthology, IEA based on Efhc1 (Mmu); IEA based on EFHC1 (Hsa)
- clcn2 (chloride voltage-gated channel 2): implicated via orthology, IEA based on CLCN2 (Hsa)

Further genes annotated to more specific terms (1):
- cilk1 (ciliogenesis associated kinase 1)
